# developmental and epileptic encephalopathy 65

Organism: Homo sapiens
Source: Alliance of Genome Resources disease annotations
Evidence codes: IAGP association of genotype and phenotype

A developmental and epileptic encephalopathy characterized by onset in the first months to years of life of various types of intractable seizures, severe to profound psychomotor developmental delay, and mild facial dysmorphism that has material basis in heterozygous mutation in the CYFIP2 gene on chromosome 5q33.

Associated genes (1):
- CYFIP2 (cytoplasmic FMR1 interacting protein 2): implicated, IAGP

Identifier: DOID:0080430
Synonyms: CYFIP2-related condition; CYFIP2-RELATED NEURODEVELOPMENTAL DISORDER; DEE65; early infantile epileptic encephalopathy 65; EIEE65
Parent terms: is a early infantile epileptic encephalopathy; is a autosomal dominant disease; is a developmental and epileptic encephalopathy
